Organism: Homo sapiens
Source: Harmonizome
Sets of proteins targeted by drugs by data aggregation

NGF (PG-110)
RET (RET INHIBITOR SY-5007)
CYP2D6 (SPARTEINE; A quinolizidine alkaloid fundamental parent that has formula C15H26N2. (Chemical Entities of Biological Interest Ontology, CHEBI_28827))
HCAR2 (COMPOUND 780A)
SLC6A5 (ORG 25543)
SLC6A2 (BETHANIDINE SULFATE)
CASR (2-METHYL-3-PHENETHYL-3H-PYRIMIDIN-4-ONE)
FGG, FGA, FGB (PLASMINOGEN)
TFF2 (VT-111)
VWF (EGAPTIVON PEGOL)
CRBN (SJ995973)
PKD2L1 (MALIC ACID; A 2-hydroxydicarboxylic acid that is succinic acid in which one of the hydrogens attached to a carbon is replaced by a hydroxy group. (Chemical Entities of Biological Interest Ontology, CHEBI_6650))
CHRNA7 (GTS-21)
TRPV1 (XEN-D0501)
YES1 (GSK-1030058A)
DDR1, PDGFRA, CSF1R, FLT4, PDGFRB, KIT (CHMFL-KIT-64)
HMGCR (COMPOUND 1F [PMID: 2153213])
CA6, CA12, G6PD, CA2 (MAFENIDE)
PNPLA2 (PIGMENT EPITHELIUM-DERIVED FACTOR)
S1PR4 (COMPOUND 5C [PMID: 27894870])
LRRK2 (LRRK2-IN-1)
GRM5 (COMPOUND 29B [PMID: 20809633])
CHRM4, CHRM1 (MUSCARINIC TOXIN 2)
TOP1 (DRF-1042)
P2RY13 (MRS2211)
SSTR4, SSTR1, SSTR3, SSTR5, SSTR2 (BIM 23052)
GGPS1 (LAURYL ALCOHOL DIPHOSPHONIC ACID)
GSC (MICAFUNGIN SODIUM)
MAPK14 (AVE-9940)
CYP2C9, CYP3A4 (FAMPROFAZONE)

Collection: DGIdb Drug Targets 2026
